Acyl chain remodeling of CL
Homo sapiens, miEAA, miRPathDB Reactome mature

microRNAs (7):
hsa-miR-124-3p, hsa-miR-130a-3p, hsa-miR-301a-3p, hsa-miR-301b-3p, hsa-miR-3666, hsa-miR-4295, hsa-miR-454-3p
